GO term: intracellular magnesium ion homeostasis
Species: Bos taurus
Database: Gene Ontology annotations
Description: A homeostatic process involved in the maintenance of a steady state level of magnesium ions within a cell.
Identifier: GO:0010961
Synonyms: cellular magnesium ion homeostasis
Parent terms: is a magnesium ion homeostasis; is a intracellular monoatomic cation homeostasis
Aspect: biological process
Evidence codes: IEA electronic annotation

Genes annotated directly (2):
- SLC41A1 (solute carrier family 41 member 1): involved in, IEA
- TRPM7 (transient receptor potential cation channel subfamily M member 7): involved in, IEA
